# foxp4

Organism: Homo sapiens
Source: Harmonizome dataset GeneRIF Biological Term Annotations
Set type: biological term
Association: gene-biological term associations from literature-supported statements describing functions of genes
Measurement: association by literature curation

forkhead box P4. This gene belongs to subfamily P of the forkhead box (FOX) transcription factor family. Forkhead box transcription factors play important roles in the regulation of tissue- and cell type-specific gene transcription during both development and adulthood. Many members of the forkhead box gene family, including members of subfamily P, have roles in mammalian oncogenesis. This gene may play a role in the development of tumors of the kidney and larynx. Alternative splicing of this gene produces multiple transcript variants, some encoding different isoforms. [provided by RefSeq, Jul 2008] (NCBI Entrez Gene Database, 116113)

Genes (6):
- RFX6 (regulatory factor X6)
- FOXP1 (forkhead box P1)
- GPRC6A (G protein-coupled receptor class C group 6 member A)
- FOXP2 (forkhead box P2)
- FOXP4 (forkhead box P4)
- LDAH (lipid droplet associated hydrolase)
